Organism: Homo sapiens
Source: Enrichr library DisGeNET
Set type: genes associated with a disease
Resource: https://www.disgenet.org

Genes (9):
- ARR3 (arrestin 3)
- CX3CR1 (C-X3-C motif chemokine receptor 1)
- ERVW-4 (endogenous retrovirus group W member 4)
- IFNB1 (interferon beta 1)
- IL17D (interleukin 17D)
- IL22 (interleukin 22)
- SAG (S-antigen visual arrestin)
- SELE (selectin E)
- TRAF5 (TNF receptor associated factor 5)

Set: Retinal Vasculitis
